VISS syndrome
Homo sapiens, GenCC gene-disease validity submissions

Identifier: MONDO:0859177

Genes (1):
- IPO8 (importin 8): strong (autosomal recessive, Labcorp Genetics (formerly Invitae)) PMID:33875846 PMID:34010604; definitive (autosomal recessive, G2P) PMID:34010604 PMID:34010605; strong (autosomal recessive, PanelApp Australia) PMID:34010604
